Organism: Rattus norvegicus
Source: miEAA, Cellular miRNAome Highly expressed mature

microRNAs (12):
- rno-miR-10a-5p
- rno-miR-125a-5p
- rno-miR-125b-5p
- rno-miR-127-3p
- rno-miR-143-3p
- rno-miR-21-5p
- rno-miR-22-3p
- rno-miR-27a-3p
- rno-miR-29a-3p
- rno-miR-31a-5p
- rno-miR-92a-3p
- rno-miR-99b-5p

microRNA set: Highly expressed in Fibroblast dermal derived
